microRNA set: MAPK14
Species: Homo sapiens
Database: miEAA, NPInter mature

microRNAs (34):
- hsa-miR-124-3p
- hsa-miR-1278
- hsa-miR-1279
- hsa-miR-1324
- hsa-miR-16-1-3p
- hsa-miR-17-3p
- hsa-miR-188-3p
- hsa-miR-19a-3p
- hsa-miR-19b-1-5p
- hsa-miR-200c-3p
- hsa-miR-224-3p
- hsa-miR-2278
- hsa-miR-24-2-5p
- hsa-miR-27a-3p
- hsa-miR-27b-3p
- hsa-miR-3074-3p
- hsa-miR-3156-5p
- hsa-miR-335-3p
- hsa-miR-4251
- hsa-miR-4291
- hsa-miR-506-3p
- hsa-miR-518a-3p
- hsa-miR-520a-3p
- hsa-miR-525-3p
- hsa-miR-527
- hsa-miR-532-3p
- hsa-miR-548k
- hsa-miR-550a-3p
- hsa-miR-582-3p
- hsa-miR-589-3p
- hsa-miR-592
- hsa-miR-607
- hsa-miR-630
- hsa-miR-942-5p
